# cellular response to nitrogen starvation

Organism: Caenorhabditis elegans
Source: Gene Ontology annotations
Aspect: biological process
Evidence codes: IBA biological aspect of ancestor

Any process that results in a change in state or activity of a cell (in terms of movement, secretion, enzyme production, gene expression, etc.) as a result of deprivation of nitrogen.

Genes annotated directly: involved in, IBA (6):
atg-5, atg-7, bec-1, lgg-1, lgg-2, ZC247.1

Identifier: GO:0006995
Parent terms: is a cellular response to starvation; is a cellular response to nitrogen levels
